Organism: Canis lupus familiaris
Source: Gene Ontology annotations
Aspect: molecular function
Evidence codes: IBA biological aspect of ancestor; IEA electronic annotation

Genes annotated directly (1):
- NAT10 (N-acetyltransferase 10): enables, IBA; IEA

GO term: mRNA cytidine N-acetyltransferase activity
Catalysis of the reaction: a cytidine in mRNA + acetyl-CoA + ATP + H2O = ADP + an N(4)-acetylcytidine in mRNA + CoA + H+ + phosphate.
Identifier: GO:0106162
Parent terms: is a N-acetyltransferase activity; is a catalytic activity, acting on a nucleic acid
